Organism: Arabidopsis thaliana
Source: AGRIS AtRegNet

Unconfirmed direct targets, activated, PMID 25265867 (1):
- VND7 (vascular related NAC-domain protein 7)

Transcription factor: ESE3 (AT5G25190)
